# LK-2

Organism: Homo sapiens
Source: Harmonizome dataset COSMIC Cell Line Gene CNV Profiles
Set type: cell line
Association: gene-cell line associations by copy number variation of gene across cell lines
Measurement: copy number variation by microarray

A immortal human cell line cell that has the characteristics: Human lung squamous cell carcinoma cell line.TKG0494 (Deposited from Tohoku Univ.). (Cell Line Ontology, CLO_0050064)

High copy number (218):
MIR581, DHX29, ESM1, SLC38A9, GZMA, GZMK, PLPP1, MYL2, RNF138P1, DDX4, MTREX, CCNO, MIR5687, MCIDAS, IL31RA, MIR449A, GPX8, CDC20B, HSPB3, MIR449B, MIR449C, SNX18, ISL1, LOC642366, GPR149,
PCED1B-AS1, MIR4698, SRD5A1, PLEKHG4B, LRRC14B, NSUN2, PDCD6, CCDC127, NKD2, MIR4635, IRX2-DT, IRX4, UBE2QL1, IRX2, AHRR, SDHA, CLPTM1L, MIR4457, SLC12A7, EXOC3-AS1, LOC100506688, LINC02145, MIR4454, MIR4277, TRIP13,
LOC100996325, SLC6A19, SLC9A3-OT1, SLC9A3, MIR4456, MED10, CEP72, MRPL36, TPPP, NDUFS6, EXOC3, SLC6A18, SDHAP3, LPCAT1, LOC728613, ADAMTS16, CFAP90, SLC6A3, IRX1, TERT, CMBL, MARCHF6, ROPN1L-AS1, MTRR, ATPSCKMT,
DAP, ROPN1L, ZDHHC11, FASTKD3, CCT5, ANKRD33B, TARS1, DROSHA, BASP1-AS1, MIR4458, C5orf22, MIR4636, LOC729506, MARCHF11, SNORD123, SUB1, RPL37, BASP1, RXFP3, LOC340113, PRKAA1, ZNF622, NPR3, TTC33, RETREG1,
LOC100506548, SEMA5A, SNORD72, TAS2R1, CARD6, MROH2B, C1QTNF3, MYO10, AMACR, PTGER4, C7, PLCXD3, LOC401177, SLC45A2, LIFR, C6, C9, MIR4637, IL7R, SLC1A3, RICTOR, LOC100130744, EGFLAM, NUP155, SPEF2,
DAB2, GDNF-AS1, OTULINL, MIR3650, FYB1, GDNF, DNAH5, WDR70, ANKH, CPLANE1, EGFLAM-AS2, EGFLAM-AS4, CCL28, GHR, LOC153684, OXCT1, ZBTB35, CAPSL, TRIO, NIPBL, LOC100132356, LOC646719, LOC100506639, LOC648987, RIMOC1,
FBXO4, OSMR, HMGCS1, ANXA2R, UGT3A2, UGT3A1, CCDC152, PAIP1, SELENOP, RANBP3L, C5orf34, MRPS30, SKP2, MIR580, TMEM267, FBXL7, LMBRD2, BRIX1, PRLR, TTC23L, FGF10, RAI14, DNAJC21, HCN1, RAD1,
AGXT2, NNT, LOC340107, OR51A4, RNY5, PLEKHA8P1, AMIGO2, PCED1B, LINC00938, ANO6, DBX2, SCAF11, ARID2, SLC38A2, SLC38A1, RACGAP1P1, SLC38A4, TMEM117, NELL2, LOC100130964, ADAM18, MIR4278, TENT4A, LOC442132, BRD9,
ADCY2, MIR4279, ZFR, MTMR12, ADAMTS12, LOC285692, GOLPH3, PDZD2, CTNND2, LSP1P3, CDH6, PRDM9, CDH10, PMCHL1, CDH9, CDH12, CDH18, GUSBP1

Low copy number (3):
- LOC642414
- PDE4D (phosphodiesterase 4D)
- CES1P1 (carboxylesterase 1 pseudogene 1)
